Organism: Caenorhabditis elegans
Source: WormBase anatomy annotations

Genes expressed here (1):
- hlh-8 (Twist-related protein): WBPaper00041419

Further genes annotated to more specific terms (1):
unc-53

Structure: uterine muscle, type 2
one type of uterine muscle.
Identifier: WBbt:0006916
Parent terms: is a uterine muscle
Child terms with annotated genes: um2 (1); um2 (1); um2 (1); um2 (1)
